Organism: Homo sapiens
Source: miEAA, miRPathDB GO Biological process mature

microRNAs (3):
hsa-miR-1296-5p hsa-miR-27b-3p hsa-let-7b-5p

microRNA set: regulation of mRNA 3'-end processing
